microRNA set: AGGUCAC
Species: Homo sapiens
Database: miEAA, miRBase Seed family mature

microRNAs (1):
- hsa-miR-370-5p
